Transcription factor: POU1F1 (POU class 1 homeobox 1)
Species: Homo sapiens
Database: ChEA3 tissue library, other lower GI
Content: genes co-expressed with the factor in samples of this tissue

Co-expressed genes (300):
OR7E117P, UBTFL9, CTC-436P18.5, RPL36AP43, EQTN, RP11-442P12.2, RP11-255E6.5, SLC25A15P3, MTND4P23, UBE2V2P3, AC000041.8, CDCA4P1, RP11-244N20.7, RP4-631H13.4, TMSB4XP3, RP11-12D24.6, RP4-580O19.2, RP4-798A17.5, NLRP9, ASAH2B, GCNT2P1, AC010525.5, RP11-492I2.1, HLFP1, RP11-267N12.2,
RP11-446E9.1, CCT8P1, RP11-1018J11.1, LARP7P1, SLC41A2, RP11-459D22.1, AC009961.5, RNFT1P2, MTND4P19, PI4K2B, RP11-266I3.9, RP1-128M12.3, BUB1P1, RP11-344G13.2, SPAM1, OR7E83P, RP5-1147A1.1, RP4-657E11.10, SETP20, PRKAB2, RP11-83M16.4, PRSS59P, KRT222, AC073063.10, MTND5P25,
IMPG1, RP11-91P24.1, RP11-533K9.3, SNRPGP17, KRTAP3-2, FABP12, RPL39P40, MEMO1P1, CYCSP27, PRSS58, RP1-13D10.3, RP11-107P7.1, CTD-3105H18.4, RCC2P1, AC005336.4, MTND4P20, RP11-350E12.4, GCLM, CD58, RP11-386I14.2, UBE2V2P1, TRIM64B, MTND4LP13, EBAG9P1, SLC10A5P1,
TAAR3P, RP5-1147A1.2, PAIP1P1, GDPD1, RP11-703P11.1, EEF1E1P1, C1QL3, STRADB, SLC4A7, NPM1P25, AC114755.3, SERPINI2, GKN2, RP11-116K4.1, KRT17P5, MTCO2P31, RP11-295H24.3, RPS29P12, PGRMC2, CTD-2611O12.6, RP11-366L18.1, RP11-195C7.3, NRBF2P5, RP11-235E17.5, MTND3P5,
FAM9A, NIPA1, RP11-217F16.1, SNX18P23, PTGES3P3, GSTA6P, CBX3P9, MTND4P9, PHEX, RP11-426K3.1, AC072052.7, SOCS5P4, RP11-255M6.1, ARL13A, CTAGE1, ACADM, RP11-569G9.7, TMEM65, SLC35G1, RP11-490D19.11, RP11-574M7.1, BPIFC, RP11-49I11.3, RP11-963H4.2, SLC10A5,
RPL39P18, PAICSP1, VNN1, AXDND1, ACADSB, CTAGE3P, RPS20P1, TRBV3-2, AP000295.9, MLLT10P1, RAB41, CTC-448F2.6, FASTKD1, PRM1, NAT1, RP11-83M16.3, MSMB, CYCSP19, MTND4LP7, LYARP1, AC016577.1, GCNT4, RP11-585F1.6, PYROXD1, AC069282.6,
UBE2FP1, PLPP6, IFNE, CMPK1, LDHAL6EP, BOD1L2, FMO5, GXYLT1P2, RP11-241K18.2, LIG4, NDFIP2, LUZP6, RP11-376N17.4, ELOCP19, RP11-26J3.4, NAPEPLD, EMB, ABCD3, AC011290.5, AC008694.2, RUNDC3B, AC008746.5, FBXW11P1, PON2, TAS2R6P,
RP11-448K10.1, ZDHHC23, RP11-485M7.1, LRIT3, LRRIQ4, GSTA7P, MTND5P19, RP11-110I1.5, AC011742.5, ENPP4, TAAR1, LRRC31, ACOT12, SLC17A8, MTND3P13, RP11-536L3.4, EIF4EP1, NUDT12, SMPD4P1, CTD-2248H3.1, TMPRSS15, RNFT1, RP11-676M6.1, VDAC1P2, UNC5D,
TLCD4, CTD-2024I7.1, RP11-569A2.2, RP11-378J18.10, LSMEM1, KLHDC1, GMCL1, CYP2C58P, LMBRD1, CR769776.3, AC005517.3, CTA-246H3.11, SEPSECS, MTCO1P30, RP11-3L10.2, SCOCP1, FMO4, ARHGAP42, ATOH7, MFSD8, PP2D1, MRPS21P9, PAQR3, PTGES3P1, ABHD17B,
RP11-284B18.3, GLO1, RP11-835E18.4, SLC25A3P2, CRYZ, FCF1P2, COX11, CTAGE7P, RP11-708L7.9, SNRPGP15, CDC42P4, NPHS2, MINPP1, RP11-241F15.10, RP11-311P8.2, AC093899.3, TRIM36, ACKR4, MEIOB, PHACTR3, RPL18AP3, PDCD4, UBXN4, RP11-385D13.1, SLC68A2P,
RP4-635E18.9, CD2AP, SLC44A5, UBTFL11, LRRC39, SLC25A15, RP11-305E17.4, RPL39P36, TM9SF3, FAABTP, SPPL2A, PPP1CC, MTCO3P43, LYPLA1, C4orf33, CALM2P2, VPS36, RP11-445P17.6, RP11-325L12.3, MAGOH2P, PRELID3B, FASTKD3, COX6B1P5, KRT17P7, RP11-174N3.4,
RP11-397J20.1, RP11-517P14.7, KB-1589B1.4, RRH, TRGC2, RBM45, SULT1C3, DYNLT2, PKN2, FAM3C, RP4-713B5.2, RP11-507J18.1, RP11-151G12.2, CDS1, SLC9A6, CPEB3, DNAAF2, FERP1, GALNTL6, CTD-2651B20.4, CH17-258A22.4, CD36, NDUFA5, B3GAT2, RCOR3
